Organism: Homo sapiens
Source: miEAA, miRPathDB GO Biological process mature

microRNAs (4):
hsa-miR-181b-5p, hsa-miR-128-3p, hsa-miR-125a-5p, hsa-let-7c-5p

microRNA set: regulation of locomotor rhythm
